Set: Lysosomal acid lipase deficiency
Species: Homo sapiens
Database: Harmonizome dataset ClinVar Gene-Phenotype Associations
Description: Lysosomal acid lipase A (LIPA) deficiency is a lipid storage disease that can result in 1) an early-onset severe form, Wolman disease (see this term), or 2) a less severe form, cholesteryl ester storage disease (see this term), of cholesteryl ester accumulation in the body (liver, spleen, macrophages). Wolman disease is characterized by neonatal abdominal distension, major or even massive hepatosplenomegaly and calcified adrenal glands, cholesteryl ester storage disease presents with microvesicular steatosis leading to hepatomegaly and hypercholesterolaemia with subsequent liver failure and accelerated atherosclerosis. (Orphanet Rare Disease Ontology, Orphanet_275761)
Link: http://www.omim.org/entry/278000
Set type: phenotype
Association: gene-phenotype associations by crowd-sourced curation
Measurement: genetic association by literature curation

Genes (1):
LIPA
